# RERF-LC-MS

Organism: Homo sapiens
Source: Harmonizome dataset COSMIC Cell Line Gene CNV Profiles
Set type: cell line
Association: gene-cell line associations by copy number variation of gene across cell lines
Measurement: copy number variation by microarray

High copy number (2):
NAA35 GOLM1

Low copy number (22):
RHD DNAJC1 DEFB4A FAM90A7 FAM90A10 SPAG11A DEFB107B DEFB107A DEFB105A ZNF705B DEFB4B DEFB104B DEFB106A SPAG11B DEFB103A LOC391322 GSTTP2 GSTT1 CFHR3 CFHR1 PSG4 LOC284344
